# YlxR-1 iModulon

Organism: Bacillus subtilis 168
Source: iModulonDB, dataset modulome
Method: independent component analysis of an RNA expression compendium
Expression variance explained: 0.44%

Member genes:
- liaH (BSU_33120): unknown [Transcription]
- liaI (BSU_33130): membrane anchor for [[protein|AE4BF12C368468C553EED7A696D5EFC63F56CA39]] [Function unknown]
- hisI (BSU_34860): phosphoribosyl-AMP cyclohydrolase /phosphoribosyl-ATP pyrophosphohydrolase [Amino acid transport and metabolism]
- hisF (BSU_34870): imidazole glycerol phosphate synthase (synthase subunit) [Amino acid transport and metabolism]
- hisA (BSU_34880): phosphoribosylformimino-5-aminoimidazole carboxamide ribotide isomerase, homologue to HisF [Amino acid transport and metabolism]
- hisH (BSU_34890): imidazole glycerol phosphate synthase (glutaminase subunit) [Amino acid transport and metabolism]
- hisB (BSU_34900): imidazoleglycerol-phosphate dehydratase [Amino acid transport and metabolism]
- hisD (BSU_34910): histidinol dehydrogenase [Amino acid transport and metabolism]
- hisG (BSU_34920): ATP phosphoribosyltransferase [Amino acid transport and metabolism]
- hisZ (BSU_34930): histidyl-tRNA synthetase [Amino acid transport and metabolism]

Regulator: YlxR
Category: AA/Nucleotide Metabolism
Overlap with the known regulon: precision 80%, recall 22%
